ARHGDIB
Homo sapiens, Harmonizome dataset Pathway Commons Protein-Protein Interactions

Rho GDP dissociation inhibitor (GDI) beta. Members of the Rho (or ARH) protein family (see MIM 165390) and other Ras-related small GTP-binding proteins (see MIM 179520) are involved in diverse cellular events, including cell signaling, proliferation, cytoskeletal organization, and secretion. The GTP-binding proteins are active only in the GTP-bound state. At least 3 classes of proteins tightly regulate cycling between the GTP-bound and GDP-bound states: GTPase-activating proteins (GAPs), guanine nucleotide-releasing factors (GRFs), and GDP-dissociation inhibitors (GDIs). The GDIs, including ARHGDIB, decrease the rate of GDP dissociation from Ras-like GTPases (summary by Scherle et al., 1993 [PubMed 8356058]).[supplied by OMIM, Dec 2010] (NCBI Entrez Gene Database, 397)

Link: http://www.ncbi.nlm.nih.gov/gene/397
Set type: interacting protein
Association: protein-protein associations from low-throughput or high-throughput protein-protein interaction data
Measurement: association by data aggregation

Genes (298):
ACACA, ACSL4, ACSS2, ACTA2, ACTB, ACTG1, ACTN1, ACTN4, AGR2, AHNAK, AIMP1, ALYREF, ANKRD1, ANP32B, ANPEP, ANXA11, ANXA2, ANXA7, AP1B1, AP2B1, AP3D1, AP3S1, APEX1, APP, ARCN1,
ARF1, ARFGEF2, ARHGAP1, ARL2, ARRB1, ASAH1, ATP6V1A, ATP6V1B2, ATP6V1C1, ATP6V1E1, ATP6V1H, AXIN1, BABAM2, BAG6, BPNT1, BZW1, BZW2, C11ORF48, C11orf58, CAND1, CAPG, CAPZA1, CAPZA2, CAPZB, CASP10,
CASP3, CASP7, CBS, CCDC22, CD46, CD9, CDC42, CES2, CFL1, CHMP2A, CLTA, CLTC, CLTCL1, COASY, COG1, COG4, COG6, COMMD5, COPA, COPB1, COPB2, COPG1, COPG2, COPS2, COPS3,
COPS4, COPS5, COPS6, COPS7A, COPS7B, COPS8, COPZ1, CSE1L, CSK, CUL2, CUL3, CUL4A, CYFIP1, DCTN2, DNAAF5, DNM1L, DNM2, DRG1, DSTN, DTYMK, DYNC1H1, ECPAS, EFHD2, EHD1, EHD4,
ELMO1, ENO1, EPB41L2, ESYT1, EXOC4, EZR, FANCD2, FANCI, FASN, FCSK, FIG4, FLNA, FLNB, FLNC, FNTA, FNTB, FUBP1, G6PD, GAPDH, GDI1, GLMN, GNE, GPA33, GPN1, GSK3B,
HMGB1, HUWE1, IFRD1, ILF3, IPO4, IPO5, IQGAP1, IQGAP2, IQGAP3, KHDRBS1, KIF5B, KLC1, KLC4, KLHL12, KNTC1, KPNB1, LAP3, LASP1, LDHA, LDHB, LGALS4, LTN1, MAP7, MAPK1, MAPK3,
MAPK8, MINPP1, MROH1, MSN, MVB12A, MX1, MYH11, MYH14, MYH9, MYL12B, MYL6, MYL6B, MYO1B, MYO1C, MYO1E, MYO1F, MYO6, NADSYN1, NAP1L1, NCAPG, NCKAP1, NEDD4, NPM1, NTPCR, OLA1,
OSBP, OXSR1, PAICS, PCBP1, PCNA, PDCD10, PDCD6, PDIA3, PDXK, PFKFB2, PFKL, PFKM, PFKP, PHGDH, PIP4K2C, PKM, PLA2G4A, PLAA, PLCB3, PLCD3, PLEC, PLEK2, PLIN3, PLS1, PPIA,
PPIB, PPL, PPP1CA, PPP2R1A, PPP2R2A, PPP5C, PRDX1, PRKCA, PRKDC, PRPS2, PTER, PYGB, RAB10, RAB11A, RAB11B, RAB15, RAB5B, RAB5C, RAB7A, RAC1, RAC2, RAC3, RACK1, RAN, RCC2,
RDX, RHOA, RHOH, RIGI, RSU1, SART3, SCP2, SEC23A, SEC31A, SELENBP1, SEPTIN2, SEPTIN7, SEPTIN9, SERBP1, SERPINB1, SERPINB6, SET, SETD3, SGTA, SH3GL2, SMG1, SNX1, SNX2, SPTAN1, SPTBN1,
SRC, SRP14, SRP68, SRP72, ST13P4, STARD10, STAT1, STAT3, STIP1, STRN3, STX3, SUPT16H, TAF1, TAGLN2, TALDO1, TFRC, TKFC, TLN1, TMPO, TNPO1, TP53I3, TPM3, TPT1, TRIM28, TTC39B,
UBA1, UBC, UBE2O, UBQLN1, UBQLN2, UBXN1, UFM1, UNC45A, USO1, VAC14, VAV1, VPS35, VSNL1, WDR11, WNK1, XPO1, XPO4, XPO5, XPO7, XPOT, ZBTB1, ZW10, ZWILCH
